Organism: Homo sapiens
Source: miEAA, NPInter precursor

microRNAs (6):
- hsa-mir-6838
- hsa-mir-150
- hsa-mir-181c
- hsa-mir-6766
- hsa-mir-107
- hsa-mir-181d

microRNA set: ZFAND1
